Organism: Homo sapiens
Source: GenCC gene-disease validity submissions

Genes (1):
- NAT2 (N-acetyltransferase 2): limited (autosomal recessive, PanelApp Australia) PMID:22409928 PMID:33932406

Disease: acetylation, slow
Identifier: MONDO:0009472
